TG(20:3(5Z,8Z,11Z)/20:3n6/20:4(8Z,11Z,14Z,17Z))
Homo sapiens, Harmonizome dataset HMDB Metabolites of Enzymes

Link: http://www.hmdb.ca/metabolites/HMDB51206
Set type: metabolite
Association: protein-metabolite associations by manual literature curation
Measurement: association by literature curation

Genes (34):
- APOA1 (apolipoprotein A1)
- APOA4 (apolipoprotein A4)
- APOA5 (apolipoprotein A5)
- APOB (apolipoprotein B)
- APOC3 (apolipoprotein C3)
- APOE (apolipoprotein E)
- CD36 (CD36 molecule (CD36 blood group))
- CEL (carboxyl ester lipase)
- CES1 (carboxylesterase 1)
- CETP (cholesteryl ester transfer protein)
- CPT1A (carnitine palmitoyltransferase 1A)
- CPT1B (carnitine palmitoyltransferase 1B)
- CPT2 (carnitine palmitoyltransferase 2)
- DGAT1 (diacylglycerol O-acyltransferase 1)
- DGAT2 (diacylglycerol O-acyltransferase 2)
- LIPA (lipase A, lysosomal acid type)
- LIPC (lipase C, hepatic type)
- LIPE (lipase E, hormone sensitive type)
- LIPF (lipase F, gastric type)
- LIPG (lipase G, endothelial type)
- LPL (lipoprotein lipase)
- MGLL (monoglyceride lipase)
- MOGAT1 (monoacylglycerol O-acyltransferase 1)
- MOGAT2 (monoacylglycerol O-acyltransferase 2)
- MOGAT3 (monoacylglycerol O-acyltransferase 3)
- MTTP (microsomal triglyceride transfer protein)
- P4HB (prolyl 4-hydroxylase subunit beta)
- PLB1 (phospholipase B1)
- PNLIP (pancreatic lipase)
- PNLIPRP1 (pancreatic lipase related protein 1)
- PNLIPRP2 (pancreatic lipase related protein 2 (gene/pseudogene))
- PNPLA3 (patatin like domain 3, 1-acylglycerol-3-phosphate O-acyltransferase)
- PNPLA4 (patatin like domain 4, phospholipase and triacylglycerol lipase)
- SLC27A1 (solute carrier family 27 member 1)
